IFT80 (Homo sapiens): relations recorded in MSigDB transcription factor motif sets

IFT80 has its expression controlled by HMGA1; MAZ; NRF1; PAX8; SP1; SREBF1; STAT5A; STAT5B.